Organism: Homo sapiens
Source: Enrichr library Rare Diseases GeneRIF Gene Lists
Set type: genes associated with a disease
Resource: https://www.ncbi.nlm.nih.gov/gene/about-generif

Genes (33):
- A2M (alpha-2-macroglobulin)
- ALK (ALK receptor tyrosine kinase)
- APC (APC regulator of Wnt signaling pathway)
- AVPR2 (arginine vasopressin receptor 2)
- CARS1 (cysteinyl-tRNA synthetase 1)
- CCL3 (C-C motif chemokine ligand 3)
- CDH1 (cadherin 1)
- CFH (complement factor H)
- CTNNB1 (catenin beta 1)
- CTNND1 (catenin delta 1)
- CYP2J2 (cytochrome P450 family 2 subfamily J member 2)
- EML4 (EMAP like 4)
- ETV6 (ETS variant transcription factor 6)
- GATA3 (GATA binding protein 3)
- GLG1 (golgi glycoprotein 1)
- HNRNPA1 (heterogeneous nuclear ribonucleoprotein A1)
- IGF2BP3 (insulin like growth factor 2 mRNA binding protein 3)
- MMP13 (matrix metallopeptidase 13)
- NTRK1 (neurotrophic receptor tyrosine kinase 1)
- NTRK3 (neurotrophic receptor tyrosine kinase 3)
- PAX8 (paired box 8)
- PDGFRA (platelet derived growth factor receptor alpha)
- PDPN (podoplanin)
- PPFIBP1 (PPFIB scaffold protein 1)
- RANBP2 (RAN binding protein 2)
- RET (ret proto-oncogene)
- RNF213 (ring finger protein 213)
- ROS1 (ROS proto-oncogene 1, receptor tyrosine kinase)
- SDHB (succinate dehydrogenase complex iron sulfur subunit B)
- SEC31A (SEC31 homolog A, COPII component)
- SMTN (smoothelin)
- TP53 (tumor protein p53)
- TPM3 (tropomyosin 3)

Set: Inflammatory myofibroblastic tumor
